# MP_DECREASED_BROWN_ADIPOSE_TISSUE_MASS

Organism: Mus musculus
Source: MSigDB 2026.2.Mm, Mammalian Phenotype Ontology

decreased physical bulk or volume of brown adipose tissue

Members (18):
Apmap, Pparg, Sertad2, Cidea, Apoe, Lncenc1, Itprid2, Lclat1, Dok1, Htr2c, Adipor2, Lpin1, Acer1, Nr2c2, Gpd2, Ces1g, Lgals12, Akt2

Exact source: MP:0014169
